Organism: Homo sapiens
Source: Enrichr library Rummagene transcription factors
Set type: gene sets mined from supplementary tables of open-access papers
Resource: https://rummagene.com/

Genes (35):
- ABCC5 (ATP binding cassette subfamily C member 5)
- ADAM30 (ADAM metallopeptidase domain 30)
- ADPRM (ADP-ribose/CDP-alcohol diphosphatase, manganese dependent)
- APMAP (adipocyte plasma membrane associated protein)
- ARSA (arylsulfatase A)
- BMERB1 (bMERB domain containing 1)
- CDC23 (cell division cycle 23)
- CDKN1B (cyclin dependent kinase inhibitor 1B)
- CLDN11 (claudin 11)
- CLDN6 (claudin 6)
- CNN1 (calponin 1)
- COL6A3 (collagen type VI alpha 3 chain)
- CTC1 (CST telomere replication complex component 1)
- ENPP3 (ectonucleotide pyrophosphatase/phosphodiesterase 3)
- FAM217B (family with sequence similarity 217 member B)
- GLO1 (glyoxalase I)
- GRINA (glutamate ionotropic receptor NMDA type subunit associated protein 1)
- ISCA1 (iron-sulfur cluster assembly 1)
- LIN9 (lin-9 DREAM MuvB core complex component)
- PAG1 (phosphoprotein membrane anchor with glycosphingolipid microdomains 1)
- PCDHA10 (protocadherin alpha 10)
- PHAX (phosphorylated adaptor for RNA export)
- PRKCH (protein kinase C eta)
- PXMP2 (peroxisomal membrane protein 2)
- RMND1 (required for meiotic nuclear division 1 homolog)
- SEMA6C (semaphorin 6C)
- SERPINA7 (serpin family A member 7)
- SLC10A1 (solute carrier family 10 member 1)
- SMAD7 (SMAD family member 7)
- SYT17 (synaptotagmin 17)
- TNFRSF13C (TNF receptor superfamily member 13C)
- TOX3 (TOX high mobility group box family member 3)
- UBL3 (ubiquitin like 3)
- UTP4 (UTP4 small subunit processome component)
- ZNF366 (zinc finger protein 366)

Gene set: PMC10243915-uxad037 Suppl Supplementary Table S1B-Table s3b.pdf-167-SALL4 SALL4
Study: PMC10243915
